Phenotype: Basal ganglia calcification
Organism: Homo sapiens
Source: Human Phenotype Ontology gene annotations
The presence of calcium deposition affecting one or more structures of the basal ganglia.
Identifier: HP:0002135
Synonyms: Basal ganglia calcifications; Basal ganglion calcification; Calcification of the basal ganglia
Parent terms: is a Abnormal basal ganglia morphology; is a Cerebral calcification

Genes with this phenotype in their diseases (61):
- TYROBP (transmembrane immune signaling adaptor TYROBP): polycystic lipomembranous osteodysplasia with sclerosing leukoencephalopathy 1 (OMIM:221770)
- ERCC8 (ERCC excision repair 8, CSA ubiquitin ligase complex subunit): Cockayne syndrome type 3 (ORPHA:90324, very frequent); Cockayne syndrome type 1 (ORPHA:90321, very frequent); Cockayne syndrome type 1 (OMIM:216400, 3/8)
- ESAM (endothelial cell adhesion molecule): neurodevelopmental disorder with intracranial hemorrhage, seizures, and spasticity (OMIM:620371, 1/1)
- MT-TS1 (mitochondrially encoded tRNA serine 1 (UCN)): MELAS (ORPHA:550, frequent)
- TREM2 (triggering receptor expressed on myeloid cells 2): polycystic lipomembranous osteodysplasia with sclerosing leukoencephalopathy 2 (OMIM:618193, 4/4); polycystic lipomembranous osteodysplasia with sclerosing leukoencephalopathy 1 (OMIM:221770)
- IFIH1 (interferon induced with helicase C domain 1): Aicardi-Goutieres syndrome 7 (OMIM:615846, 2/5)
- RRP12 (ribosomal RNA processing 12 homolog): Bilateral striopallidodentate calcinosis (ORPHA:1980, frequent); Idiopathic Basal Ganglia Calcification 11 (OMIM:621452, 4/4)
- MT-TL1 (mitochondrially encoded tRNA leucine 1 (UUA/G)): MELAS (ORPHA:550, frequent)
- TREX1 (three prime repair exonuclease 1): Aicardi-Goutieres syndrome 1 (OMIM:225750, 25/25)
- PDGFRB (platelet derived growth factor receptor beta): basal ganglia calcification, idiopathic, 4 (OMIM:615007, 10/12); Bilateral striopallidodentate calcinosis (ORPHA:1980, frequent); basal ganglia calcification, idiopathic, 1 (OMIM:213600, 6/8)
- MT-CO3 (mitochondrially encoded cytochrome c oxidase III): MELAS (ORPHA:550, frequent)
- DNM1L (dynamin 1L): Autosomal dominant optic atrophy, classic form (ORPHA:98673, very rare)
- XPR1 (xenotropic and polytropic retrovirus receptor 1): basal ganglia calcification, idiopathic, 6 (OMIM:616413, 15/15); Bilateral striopallidodentate calcinosis (ORPHA:1980, frequent); basal ganglia calcification, idiopathic, 1 (OMIM:213600, 6/8)
- MT-ND4 (mitochondrially encoded NADH dehydrogenase 4): MELAS (ORPHA:550, frequent)
- GJA1 (gap junction protein alpha 1): oculodentodigital dysplasia (OMIM:164200)
- LRRC7 (leucine rich repeat containing 7): autosomal dominant intellectual developmental disorder 77 (OMIM:621415, 1/1)
- ISG15 (ISG15 ubiquitin like modifier): Mendelian susceptibility to mycobacterial diseases due to complete ISG15 deficiency (OMIM:616126, 3/3)
- RBBP8 (RB binding protein 8, endonuclease): Seckel syndrome 2 (OMIM:606744, 1/1)
- ACVR1 (activin A receptor type 1): fibrodysplasia ossificans progressiva (OMIM:135100, very rare)
- SLC46A1 (solute carrier family 46 member 1): hereditary folate malabsorption (OMIM:229050)
- EXOSC2 (exosome component 2): retinitis pigmentosa-hearing loss-premature aging-short stature-facial dysmorphism syndrome (OMIM:617763, 1/3)
- DENND5A (DENN domain containing 5A): developmental and epileptic encephalopathy, 49 (OMIM:617281, 2/3)
- MYORG (myogenesis regulating glycosidase): basal ganglia calcification, idiopathic, 7, autosomal recessive (OMIM:618317, 12/12); Bilateral striopallidodentate calcinosis (ORPHA:1980, frequent); basal ganglia calcification, idiopathic, 1 (OMIM:213600, 6/8)
- MT-TQ (mitochondrially encoded tRNA glutamine): MELAS (ORPHA:550, frequent)
- MT-TF (mitochondrially encoded tRNA phenylalanine): MELAS (ORPHA:550, frequent)
- JAM2 (junctional adhesion molecule 2): basal ganglia calcification, idiopathic, 8, autosomal recessive (OMIM:618824, 7/7); Bilateral striopallidodentate calcinosis (ORPHA:1980, frequent); basal ganglia calcification, idiopathic, 1 (OMIM:213600, 6/8)
- CMPK2 (cytidine/uridine monophosphate kinase 2): Bilateral striopallidodentate calcinosis (ORPHA:1980, frequent)
- CA2 (carbonic anhydrase 2): autosomal recessive osteopetrosis 3 (OMIM:259730); Osteopetrosis with renal tubular acidosis (ORPHA:2785, frequent)
- CYP2U1 (cytochrome P450 family 2 subfamily U member 1): hereditary spastic paraplegia 56 (OMIM:615030, 3/7)
- RNU7-1 (RNA, U7 small nuclear 1): Aicardi-Goutieres syndrome 9 (OMIM:619487, 2/16)
- AP1S2 (adaptor related protein complex 1 subunit sigma 2): syndromic X-linked intellectual disability 5 (OMIM:304340, 1/5)
- SLC25A46 (solute carrier family 25 member 46): neuropathy, hereditary motor and sensory, type 6B (OMIM:616505, 1/6)
- RNASEH2B (ribonuclease H2 subunit B): Aicardi-Goutieres syndrome 2 (OMIM:610181)
- MT-TH (mitochondrially encoded tRNA histidine): MELAS (ORPHA:550, frequent)
- PPIB (peptidylprolyl isomerase B): Autosomal dominant optic atrophy, classic form (ORPHA:98673, very rare)
- SNORD118 (small nucleolar RNA, C/D box 118): Leukoencephalopathy with calcifications and cysts (ORPHA:542310, frequent)
- NAA60 (N-alpha-acetyltransferase 60, NatF catalytic subunit): basal ganglia calcification, idiopathic, 9, autosomal recessive (OMIM:620786, 7/9); Bilateral striopallidodentate calcinosis (ORPHA:1980, frequent); basal ganglia calcification, idiopathic, 1 (OMIM:213600, 6/8)
- MT-CO2 (mitochondrially encoded cytochrome c oxidase II): MELAS (ORPHA:550, frequent)
- FAM111A (FAM111 trypsin like peptidase A): autosomal dominant Kenny-Caffey syndrome (OMIM:127000); Autosomal dominant Kenny-Caffey syndrome (ORPHA:93325, frequent)
- MT-CO1 (mitochondrially encoded cytochrome c oxidase I): MELAS (ORPHA:550, frequent)
- MT-ND5 (mitochondrially encoded NADH dehydrogenase 5): MELAS (ORPHA:550, frequent)
- CASR (calcium sensing receptor): autosomal dominant hypocalcemia 1 (OMIM:601198, 3/27)
- SAMHD1 (SAM and HD domain containing deoxynucleoside triphosphate triphosphohydrolase 1): Aicardi-Goutieres syndrome 5 (OMIM:612952, 15/19)
- ERCC6 (ERCC excision repair 6, chromatin remodeling factor): cerebrooculofacioskeletal syndrome 1 (OMIM:214150, 1/3); Cockayne syndrome type 2 (OMIM:133540); Cockayne syndrome type 3 (ORPHA:90324, very frequent); 2 more
- ERCC3 (ERCC excision repair 3, TFIIH core complex helicase subunit): xeroderma pigmentosum group B (OMIM:610651)
- PDGFB (platelet derived growth factor subunit B): basal ganglia calcification, idiopathic, 5 (OMIM:615483, 31/31); Bilateral striopallidodentate calcinosis (ORPHA:1980, frequent); basal ganglia calcification, idiopathic, 1 (OMIM:213600, 6/8)
- MT-TS2 (mitochondrially encoded tRNA serine 2 (AGU/C)): MELAS (ORPHA:550, frequent)
- MT-ND1 (mitochondrially encoded NADH dehydrogenase 1): MELAS (ORPHA:550, frequent)
- PSMG2 (proteasome assembly chaperone 2): proteasome-associated autoinflammatory syndrome 4 (OMIM:619183, 1/1)
- PSMB8 (proteasome 20S subunit beta 8): proteasome-associated autoinflammatory syndrome 1 (OMIM:256040, 7/19)
- SLC20A2 (solute carrier family 20 member 2): Bilateral striopallidodentate calcinosis (ORPHA:1980, frequent); basal ganglia calcification, idiopathic, 1 (OMIM:213600, 6/8)
- GNA11 (G protein subunit alpha 11): autosomal dominant hypocalcemia 2 (OMIM:615361, occasional)
- MT-TW (mitochondrially encoded tRNA tryptophan): MELAS (ORPHA:550, frequent)
- MT-ND6 (mitochondrially encoded NADH dehydrogenase 6): MELAS (ORPHA:550, frequent)
- OPA1 (OPA1 mitochondrial dynamin like GTPase): Autosomal dominant optic atrophy, classic form (ORPHA:98673, very rare)
- LSM11 (LSM11, U7 small nuclear RNA associated): Aicardi-Goutieres syndrome 8 (OMIM:619486, 2/2)
- GNAS (GNAS complex locus): pseudohypoparathyroidism type 1C (OMIM:612462); Pseudohypoparathyroidism type 1A (ORPHA:79443, frequent); Pseudohypoparathyroidism type 1C (ORPHA:79444, frequent); 1 more
- ERCC4 (ERCC excision repair 4, endonuclease catalytic subunit): Cockayne syndrome type 1 (ORPHA:90321, very frequent)
- GINS3 (GINS complex subunit 3): Meier-Gorlin syndrome 9 (OMIM:621512, 1/5)
- GATA3 (GATA binding protein 3): hypoparathyroidism-deafness-renal disease syndrome (OMIM:146255, 1/1)
- PSMB9 (proteasome 20S subunit beta 9): proteasome-associated autoinflammatory syndrome 6 (OMIM:620796, 3/3)
